SMARCB1
Homo sapiens, Enrichr library Transcription Factor PPIs

Set type: proteins that physically interact with the named protein or belong to its complex

Genes (116):
MECP2, CARM1, TP53, KAT2B, SMARCE1, TAF6, HDAC1, PPP1CA, SMARCC2, SUMO2, SMARCA2, YEATS4, SMARCA4, EMD, BAZ1B, TACC2, SMARCAD1, ETS2, DPF3, APP, CDK8, NR0B2, TAT, CALR, GABARAP,
XPC, MAP3K20, PBRM1, KLF1, POU5F1, NONO, ALL1, VTN, MLLT10, RAN, UBD, JUN, SMARCC1, MYC, AKT1, SOX2, CUL3, ING2, ACTL6A, PPP1R15A, ARID1A, PHF10, CCNE1, NCSTN, FOS,
YWHAZ, TFAP4, ESR1, MAPK8IP2, CHFR, MAEL, MCPH1, SMARCD3, UBC, TRA2A, ATM, COPS5, SIN3B, NCOR1, PCLAF, POLR2A, PPP1CC, SRC, ARID1B, RPS6KA5, XPO1, DPF1, BCL7C, ACTA1, SMARCD2,
EPAS1, EIF4A3, MED21, CAND1, CEBPB, DPF2, ING1, SS18, TOP2B, SAP18, UBB, HDAC2, CDX2, RBBP4, BCL7B, SON, TFCP2L1, PRMT5, NR3C1, GADD45G, RUNX1, GATA1, CDYL, ARID2, MAP1LC3B,
CREBBP, HSF1, RB1, TAF1D, RELB, SALL4, GABARAPL2, UBQLN4, SMARCD1, SIN3A, PPP1CB, RNF2, BRCA1, RB1CC1, GLI1, BCL2L11
